Organism: Homo sapiens
Source: miEAA, NPInter mature

microRNAs (1):
hsa-miR-200c-3p

microRNA set: eNOS
